LE-540
Homo sapiens, Probes & Drugs

Targets (7):
- RARA (retinoic acid receptor alpha): biochemical pActivity 5.89
- RARB (retinoic acid receptor beta): biochemical pActivity 6.3
- RARG (retinoic acid receptor gamma): biochemical pActivity 6.31
- RORC (RAR related orphan receptor C): cellular pActivity 5.4
- RXRA (retinoid X receptor alpha): biochemical pActivity 5.42
- RXRB (retinoid X receptor beta): biochemical pActivity 5.77
- RXRG (retinoid X receptor gamma): biochemical pActivity 5.82
